Organism: Caenorhabditis elegans
Source: WormEnrichr library GO Molecular Function AutoRIF Predicted zscore
Set type: genes predicted for the term from their co-expression with genes already linked to it

Genes (200):
abts-3, acy-2, aex-3, aexr-3, amt-3, apt-9, arcp-1, C03H5.6, C06E7.2, C26D10.6, cab-1, cah-6, cal-4, ccb-1, cdka-1, ceh-24, cest-19, cha-1, cho-1, ckr-1, ckr-2, clh-2, clip-1, cmk-1, cpna-4,
cpna-5, cpx-2, crf-1, cwp-5, D1005.6, daf-37, daf-5, dgk-1, dgk-3, dgk-5, DH11.5, dmsr-1, dmsr-8, dop-1, dop-2, dop-3, dop-5, drn-1, dyn-1, eat-4, egl-2, egl-21, egl-3, egl-36, egl-8,
exp-2, F10E7.9, F14B6.2, F19C6.3, F20A1.4, F21D12.3, F25E5.16, F28E10.1, F32B5.7, F54C9.7, F54G2.1, fbxa-152, flp-1, flp-18, flp-9, fmil-1, frm-8, frpr-9, gar-1, gar-2, gbb-1, gbb-2, glb-25, glc-3, glr-3,
glr-5, gpa-7, gpcp-1, H10E21.5, ida-1, ilcr-1, inx-1, irld-2, jip-1, jnk-1, K02F2.5, K05F1.6, K09E4.4, kcc-2, kcnl-1, kin-1, kin-2, kvs-3, lev-10, lgc-39, lgc-46, lgc-56, lgc-58, lge-1, lron-14,
madd-4, marc-5, mec-1, mfsd-6, mgl-2, mgl-3, mpz-1, nanp-1, nca-2, ncx-4, nep-11, nep-21, nep-26, nhr-157, nlp-13, nlp-14, nlp-18, nlp-8, npr-10, npr-16, npr-2, npr-3, npr-7, nrsn-1, nrx-1,
nssp-61, nssp-70, pde-1, pde-3, pde-4, pdf-1, pdfr-1, pghm-1, pitp-1, plc-1, pll-1, prhg-1, ptl-1, qui-1, R10F2.5, rab-3, rbf-1, rgs-6, rhgf-1, rimb-1, rpy-1, sad-1, sbt-1, seb-3, shl-1,
sipa-1, slo-1, slo-2, snt-1, snt-4, sol-1, srsy-2, ssr-2, sta-1, sul-2, syd-1, T11F9.1, T12A7.2, T28D6.5, tag-180, tax-6, tbc-16, tbc-8, tom-1, tpa-1, trk-1, trp-2, twk-2, twk-39, tyra-3,
ubc-17, ubc-21, unc-1, unc-10, unc-103, unc-13, unc-17, unc-18, unc-2, unc-25, unc-36, unc-41, unc-64, unc-7, unc-77, unc-79, unc-80, unc-9, VM106R.1, W05H12.1, Y54G2A.26, ZC581.9, zig-5, ZK265.7, ZK721.3

Gene set: metalloexopeptidase activity (GO:0008235)
